GO term: mesendoderm development
Species: Bos taurus
Database: Gene Ontology annotations
Description: The process whose specific outcome is the progression of the mesendoderm over time, from its formation to the mature structure. In animal embryos, mesendoderm development gives rise to both mesoderm and endoderm tissues.
Identifier: GO:0048382
Parent terms: is a anatomical structure development; part of endoderm development; part of mesoderm development
Aspect: biological process
Evidence codes: IEA electronic annotation

Genes annotated directly (2):
- NODAL (nodal growth differentiation factor): involved in, IEA
- SMIM43 (small integral membrane protein 43): involved in, IEA
